# porphyria cutanea tarda

Organism: Homo sapiens
Source: Rat Genome Database disease ontology annotations
Evidence codes: EXP inferred from experiment; IAGP association of genotype and phenotype; IDA direct assay; IEP expression pattern; ISO sequence orthology

An acute porphyria characterized by painful, blistering skin lesions that develop on sun-exposed skin.

Genes annotated directly (7):
- ALAD (aminolevulinate dehydratase): IDA PMID:8100994 | treatment, IDA PMID:526041
- CPOX (coproporphyrinogen oxidase): EXP from CTD PMID:11831056
- CYP1A1 (cytochrome P450 family 1 subfamily A member 1): IAGP PMID:14714565
- CYP1A2 (cytochrome P450 family 1 subfamily A member 2): EXP from CTD PMID:11153915; IAGP PMID:20957336
- GSTM1 (glutathione S-transferase mu 1): susceptibility, IAGP PMID:20957336
- HFE (homeostatic iron regulator): EXP from CTD PMID:12622622; IAGP from ClinVar PMID:11875012; IAGP PMID:27661980; 1 more | susceptibility, IAGP PMID:19001803
- UROD (uroporphyrinogen decarboxylase): EXP from CTD PMID:12030801; IAGP from ClinVar; IAGP from OMIM; 13 more

Shown not to apply (1):
- HFE : no association, IAGP PMID:17137171

Identifier: DOID:3132
Synonyms: PCT; UROD-RELATED DISORDER; UROPORPHYRINOGEN DECARBOXYLASE DEFICIENCY
Parent terms: is a acute porphyria; is a Hepatic Porphyrias
Child terms with annotated genes: Porphyria Cutanea Tarda, Type I (1)
